# sirohydrochlorin ferrochelatase activity

Organism: Schizosaccharomyces pombe
Source: Gene Ontology annotations
Aspect: molecular function
Evidence codes: IEA electronic annotation

Catalysis of the reaction: siroheme + 2 H+ = Fe(2+) + sirohydrochlorin.

Genes annotated directly (1):
- met8 (siroheme synthase): enables, IEA

Identifier: GO:0051266
Synonyms: sirohydrochlorin ferro-lyase activity
Parent terms: is a lyase activity
